Organism: Homo sapiens
Source: Alliance of Genome Resources disease annotations
Evidence codes: IAGP association of genotype and phenotype; IEP expression pattern

Associated genes (2):
- AVPR1B (arginine vasopressin receptor 1B): marker, IEP PMID:23884782
- USP8 (ubiquitin specific peptidase 8): implicated, IAGP

Disease: ACTH-secreting pituitary adenoma
A functioning pituitary adenoma that characterized by excess cortisol a primary cause of Cushing's syndrome.
Identifier: DOID:7004
Synonyms: ACTH Producing Pituitary Adenoma; ACTH-producing pituitary adenomas; ACTH-Secreting Pituitary Adenomas; Corticotroph Adenoma; Corticotroph Adenomas; corticotropinoma
Parent terms: is a functioning pituitary adenoma
